Set: TG(14:1(9Z)/18:3(9Z,12Z,15Z)/o-18:0)
Species: Homo sapiens
Database: Harmonizome dataset HMDB Metabolites of Enzymes
Link: http://www.hmdb.ca/metabolites/HMDB48275
Set type: metabolite
Association: protein-metabolite associations by manual literature curation
Measurement: association by literature curation

Genes (34):
LIPA, P4HB, APOA4, PNLIP, MGLL, PNLIPRP2, CPT2, CETP, DGAT2, APOB, APOA1, PNPLA4, CES1, CPT1B, APOC3, MTTP, MOGAT2, CEL, PNPLA3, CD36, SLC27A1, LIPF, DGAT1, APOA5, PLB1,
APOE, MOGAT1, PNLIPRP1, LPL, MOGAT3, LIPE, LIPG, LIPC, CPT1A
